mir193b
Homo sapiens, Harmonizome dataset GeneRIF Biological Term Annotations

Set type: biological term
Association: gene-biological term associations from literature-supported statements describing functions of genes
Measurement: association by literature curation

Genes (17):
- CCND1 (cyclin D1)
- CFTR (CF transmembrane conductance regulator)
- IL10 (interleukin 10)
- ILF3 (interleukin enhancer binding factor 3)
- MIR181A1 (microRNA 181a-1)
- MIR18A (microRNA 18a)
- MIR18B (microRNA 18b)
- MIR193A (microRNA 193a)
- MIR193B (microRNA 193b)
- MIR199A1 (microRNA 199a-1)
- MIR199A2 (microRNA 199a-2)
- MIR206 (microRNA 206)
- MIR302C (microRNA 302c)
- MIR320C1 (microRNA 320c-1)
- NF1 (neurofibromin 1)
- PLAU (plasminogen activator, urokinase)
- STMN1 (stathmin 1)
